gei-18
Caenorhabditis elegans, WormEnrichr library PPI Hubs BioGRID 2018

Set type: interaction partners of the named gene

Genes (19):
vab-3 wsp-1 cbpl-1 egl-9 unc-23 ehs-1 M57.1 figl-1 mbk-1 C09G1.4 ceh-17 F34D10.4 pcf-11 lin-10 ptpn-22 dyn-1 ttx-1 affl-2 mig-5
